Relations of Homo sapiens ALPP in curated interaction databases, through Pathway Commons

ALPP interacts with A2M (IntAct) [PMID 17174955]; ACTB (IntAct) [PMID 17174955]; ADAMTSL4 (IntAct/BioGRID) [PMID 32296183]; ADGRG1 (BioGRID) [PMID 33961781]; ALPG (IntAct/BioGRID/HPRD) [PMID 12372831, 28514442, 33961781]; ALPI (IntAct/BioGRID) [PMID 28514442, 33961781]; ANKRD46 (BioGRID) [PMID 33961781]; ANLN (BioGRID) [PMID 31586073]; APOD (IntAct) [PMID 17174955]; ARL8B (IntAct) [PMID 17174955]; ARSK (BioGRID) [PMID 33961781]; ASAH1 (IntAct) [PMID 17174955]; ASPSCR1 (BioGRID) [PMID 18775313]; ATP5F1A (IntAct) [PMID 17174955]; ATP5F1B (IntAct) [PMID 17174955]; ATP6V0D1 (IntAct) [PMID 17174955]; ATP6V1A (IntAct) [PMID 17174955]; ATP6V1B2 (IntAct) [PMID 17174955]; AURKB (BioGRID) [PMID 31586073]; AZU1 (IntAct) [PMID 17174955]; B3GALT5 (HPRD) [PMID 17000644]; BDNF (BioGRID) [PMID 33961781]; BEND3 (HPRD) [PMID 17000644]; BRF1 (BioGRID) [PMID 30413534]; BTRC (BioGRID) [PMID 28049764].
ALPP interacts with CAPN6 (IntAct) [PMID 17174955]; CBX1 (IntAct/BioGRID) [PMID 20360068]; CFTR (IntAct) [PMID 29924966]; CHD8 (HPRD) [PMID 17000644]; CHID1 (BioGRID) [PMID 33961781]; CHMP4B (BioGRID) [PMID 31586073]; CHPF2 (BioGRID) [PMID 33961781]; CKMT1A (IntAct) [PMID 17174955]; CKMT1B (IntAct) [PMID 17174955]; COL18A1 (BioGRID) [PMID 33961781]; CRCT1 (IntAct/BioGRID) [PMID 32296183]; CREB5 (IntAct/BioGRID) [PMID 32296183]; CSPG4 (BioGRID) [PMID 33961781]; CTSG (IntAct) [PMID 17174955]; CXCL5 (IntAct/BioGRID) [PMID 32296183]; CYP11A1 (IntAct) [PMID 17174955]; CYP19A1 (IntAct) [PMID 17174955]; CYSRT1 (IntAct/BioGRID) [PMID 32296183]; DDOST (IntAct) [PMID 17174955]; DHX30 (HPRD) [PMID 17000644]; DLST (IntAct) [PMID 17174955]; ECT2 (BioGRID) [PMID 31586073]; EDEM2 (BioGRID) [PMID 33961781]; EMC2 (BioGRID) [PMID 27342126]; ERH (IntAct/BioGRID) [PMID 20360068].
ALPP interacts with FAF1 (BioGRID) [PMID 18775313]; FAF2 (BioGRID) [PMID 18775313]; FBXO34 (IntAct/BioGRID) [PMID 32296183]; FBXO6 (BioGRID) [PMID 22268729]; FOXRED2 (BioGRID) [PMID 33961781]; GALNS (BioGRID) [PMID 33961781]; GALNT18 (BioGRID) [PMID 33961781]; GAPDH (IntAct) [PMID 17174955]; GBA1 (IntAct) [PMID 17174955]; GEMIN4 (IntAct/BioGRID) [PMID 32296183]; GLB1 (IntAct) [PMID 17174955]; GPAA1 (IntAct) [PMID 12616539]; GPLD1 (HPRD) [PMID 11938765]; GSC2 (IntAct/BioGRID) [PMID 32296183]; GUSB (IntAct/BioGRID) [PMID 17174955, 33961781]; GXYLT1 (BioGRID) [PMID 33961781]; H2BC21 (HPRD) [PMID 17000644]; HDAC6 (BioGRID) [PMID 35676659]; HOXA1 (IntAct/BioGRID) [PMID 32296183]; HSPA5 (IntAct) [PMID 17174955]; HSPD1 (IntAct) [PMID 17174955]; HYAL2 (BioGRID) [PMID 33961781]; IDUA (BioGRID) [PMID 33961781]; IGFBP6 (IntAct/BioGRID) [PMID 32296183]; IL17RA (BioGRID) [PMID 33961781].
ALPP interacts with JAG2 (BioGRID) [PMID 33961781]; KIF14 (BioGRID) [PMID 31586073]; KIF20A (BioGRID) [PMID 31586073]; KIF23 (BioGRID) [PMID 31586073]; KREMEN2 (BioGRID) [PMID 33961781]; KRTAP1-1 (IntAct/BioGRID) [PMID 32296183]; KRTAP1-3 (IntAct/BioGRID) [PMID 32296183]; KRTAP10-3 (BioGRID) [PMID 25416956]; KRTAP10-8 (IntAct/BioGRID) [PMID 32296183]; KRTAP4-12 (IntAct/BioGRID) [PMID 25416956]; KRTAP5-9 (IntAct/BioGRID) [PMID 25416956, 32296183]; LAMB2 (BioGRID) [PMID 33961781]; LATS1 (BioGRID) [PMID 22641346]; LCE1D (IntAct/BioGRID) [PMID 32296183]; LCE1E (IntAct/BioGRID) [PMID 32296183]; LCE1F (IntAct/BioGRID) [PMID 32296183]; LCE2C (IntAct/BioGRID) [PMID 32296183]; LCE3A (IntAct/BioGRID) [PMID 32296183]; LCE3B (IntAct/BioGRID) [PMID 32296183]; LCE3C (IntAct/BioGRID) [PMID 32296183]; LCE3D (IntAct/BioGRID) [PMID 32296183]; LCE3E (IntAct/BioGRID) [PMID 32296183]; LCE5A (IntAct/BioGRID) [PMID 32296183]; LELP1 (IntAct/BioGRID) [PMID 32296183]; LOXL2 (BioGRID) [PMID 33961781].
ALPP interacts with MAN2B1 (BioGRID) [PMID 33961781]; MAN2B2 (BioGRID) [PMID 33961781]; MAOA (IntAct) [PMID 17174955]; MEGF8 (BioGRID) [PMID 33961781]; MEOX2 (BioGRID) [PMID 32296183]; METRNL (BioGRID) [PMID 33961781]; MGAT5 (BioGRID) [PMID 33961781]; MGRN1 (BioGRID) [PMID 33961781]; MMGT1 (BioGRID) [PMID 27342126]; MPO (IntAct) [PMID 17174955]; NAAA (BioGRID) [PMID 33961781]; NAGLU (BioGRID) [PMID 33961781]; NBPF19 (BioGRID) [PMID 32296183]; NBR1 (BioGRID) [PMID 33545068]; NLGN3 (IntAct/BioGRID) [PMID 25464930]; NOMO1 (BioGRID) [PMID 33961781]; NOTCH2NLA (BioGRID) [PMID 32296183]; NOTCH2NLC (IntAct) [PMID 32296183]; NPC1 (BioGRID) [PMID 33144569]; NR4A3 (IntAct/BioGRID) [PMID 32296183]; NSFL1C (BioGRID) [PMID 18775313]; OTX1 (IntAct/BioGRID) [PMID 32296183]; P3H3 (BioGRID) [PMID 33961781]; P3H4 (BioGRID) [PMID 33961781]; P4HTM (BioGRID) [PMID 33961781].
ALPP interacts with PALD1 (BioGRID) [PMID 33961781]; PCSK6 (BioGRID) [PMID 33961781]; PCSK9 (BioGRID) [PMID 33961781]; PCYOX1 (BioGRID) [PMID 33961781]; PDIA4 (BioGRID) [PMID 33961781]; PIGK (IntAct/BioGRID/HPRD) [PMID 11278620, 12616539]; POGLUT1 (BioGRID) [PMID 33961781]; POU4F2 (IntAct/BioGRID) [PMID 32296183]; PRTN3 (IntAct) [PMID 17174955]; RANGAP1 (HPRD) [PMID 17000644]; RGS19 (IntAct/BioGRID) [PMID 32296183]; RGS20 (IntAct/BioGRID) [PMID 32296183]; RPA1 (BioGRID) [PMID 24332808]; RPA2 (BioGRID) [PMID 24332808]; RPA3 (BioGRID) [PMID 24332808]; SCARB2 (IntAct) [PMID 17174955]; SEMA3B (BioGRID) [PMID 33961781]; SLC25A5 (IntAct) [PMID 17174955]; SLC25A6 (IntAct) [PMID 17174955]; SMCP (IntAct/BioGRID) [PMID 32296183]; STOM (HPRD) [PMID 17000644]; STS (IntAct) [PMID 17174955]; SUMO1 (IntAct/HPRD) [PMID 17000644]; SUMO2 (HPRD) [PMID 17000644]; SUMO3 (IntAct) [PMID 17000644].
ALPP interacts with SUN2 (BioGRID) [PMID 33961781]; TEX101 (BioGRID) [PMID 30097533]; TGM1 (IntAct/BioGRID) [PMID 32296183]; TIMM17A (HPRD) [PMID 17000644]; TOR1B (BioGRID) [PMID 33961781]; TPP1 (IntAct) [PMID 17174955]; TRIM25 (BioGRID) [PMID 29117863]; UBXN1 (BioGRID) [PMID 18775313]; UBXN11 (BioGRID) [PMID 18775313]; UBXN6 (BioGRID) [PMID 18775313]; UBXN7 (BioGRID) [PMID 18775313]; UXS1 (BioGRID) [PMID 33961781]; VDAC1 (IntAct) [PMID 17174955]; VMP1 (IntAct/BioGRID) [PMID 30833792]; ZDHHC5 (IntAct) [PMID 31402609].